microRNA set: GUUGGGC
Species: Homo sapiens
Database: miEAA, miRBase Seed family mature

microRNAs (1):
hsa-miR-3147
